parathyroid hormone receptor binding (GO:0031856)
Homo sapiens, miEAA, GO Annotations indirect mature

microRNAs (1):
- hsa-miR-335-5p
